Disease: Decreased serum complement C3
Species: Homo sapiens
Database: DisGeNET, all sources
UMLS: C1837512
Class: Finding

Score 0.1 to 0.3 (12):
- C1QA (complement C1q A chain)
- C1R (complement C1r)
- C3 (complement C3)
- CFH (complement factor H)
- CFHR1 (complement factor H related 1)
- CFI (complement factor I)
- IRAK1 (interleukin 1 receptor associated kinase 1)
- SPP1 (secreted phosphoprotein 1)
- STAT4 (signal transducer and activator of transcription 4)
- CFHR3 (complement factor H related 3)
- PACS1 (phosphofurin acidic cluster sorting protein 1)
- LMNB2 (lamin B2)
